Vasculature-lymphatic Endothelial Cell
Homo sapiens, Enrichr library Tabula Sapiens

Set type: marker genes of a cell type
Resource: https://tabula-sapiens-portal.ds.czbiohub.org/

Genes (100):
- ADIRF (adipogenesis regulatory factor)
- ANXA2 (annexin A2)
- ATP5F1E (ATP synthase F1 subunit epsilon)
- B2M (beta-2-microglobulin)
- CCL21 (C-C motif chemokine ligand 21)
- CD9 (CD9 molecule)
- CLU (clusterin)
- EEF1A1 (eukaryotic translation elongation factor 1 alpha 1)
- FABP4 (fatty acid binding protein 4)
- FAU (FAU ubiquitin like and ribosomal protein S30 fusion)
- FTH1 (ferritin heavy chain 1)
- FTL (ferritin light chain)
- GNAS (GNAS complex locus)
- HLA-E (major histocompatibility complex, class I, E)
- IFITM3 (interferon induced transmembrane protein 3)
- IGFBP5 (insulin like growth factor binding protein 5)
- IGFBP7 (insulin like growth factor binding protein 7)
- ITM2B (integral membrane protein 2B)
- MMRN1 (multimerin 1)
- MT-ATP6 (mitochondrially encoded ATP synthase 6)
- MT-CO1 (mitochondrially encoded cytochrome c oxidase I)
- MT-CO2 (mitochondrially encoded cytochrome c oxidase II)
- MT-CO3 (mitochondrially encoded cytochrome c oxidase III)
- MT-CYB (mitochondrially encoded cytochrome b)
- MT-ND1 (mitochondrially encoded NADH dehydrogenase 1)
- MT-ND2 (mitochondrially encoded NADH dehydrogenase 2)
- MT-ND3 (mitochondrially encoded NADH dehydrogenase 3)
- MT-ND4 (mitochondrially encoded NADH dehydrogenase 4)
- MT-ND5 (mitochondrially encoded NADH dehydrogenase 5)
- MYL6 (myosin light chain 6)
- NACA (nascent polypeptide associated complex subunit alpha)
- PTMA (prothymosin alpha)
- RACK1 (receptor for activated C kinase 1)
- RPL11 (ribosomal protein L11)
- RPL12 (ribosomal protein L12)
- RPL13A (ribosomal protein L13a)
- RPL14 (ribosomal protein L14)
- RPL15 (ribosomal protein L15)
- RPL18 (ribosomal protein L18)
- RPL18A (ribosomal protein L18a)
- RPL19 (ribosomal protein L19)
- RPL21 (ribosomal protein L21)
- RPL26 (ribosomal protein L26)
- RPL27A (ribosomal protein L27a)
- RPL28 (ribosomal protein L28)
- RPL29 (ribosomal protein L29)
- RPL3 (ribosomal protein L3)
- RPL30 (ribosomal protein L30)
- RPL32 (ribosomal protein L32)
- RPL34 (ribosomal protein L34)
- RPL35 (ribosomal protein L35)
- RPL35A (ribosomal protein L35a)
- RPL36 (ribosomal protein L36)
- RPL37 (ribosomal protein L37)
- RPL37A (ribosomal protein L37a)
- RPL38 (ribosomal protein L38)
- RPL39 (ribosomal protein L39)
- RPL41 (ribosomal protein L41)
- RPL5 (ribosomal protein L5)
- RPL6 (ribosomal protein L6)
- RPL7A (ribosomal protein L7a)
- RPL8 (ribosomal protein L8)
- RPL9 (ribosomal protein L9)
- RPLP1 (ribosomal protein lateral stalk subunit P1)
- RPLP2 (ribosomal protein lateral stalk subunit P2)
- RPS11 (ribosomal protein S11)
- RPS13 (ribosomal protein S13)
- RPS14 (ribosomal protein S14)
- RPS15 (ribosomal protein S15)
- RPS15A (ribosomal protein S15a)
- RPS16 (ribosomal protein S16)
- RPS18 (ribosomal protein S18)
- RPS19 (ribosomal protein S19)
- RPS2 (ribosomal protein S2)
- RPS20 (ribosomal protein S20)
- RPS21 (ribosomal protein S21)
- RPS23 (ribosomal protein S23)
- RPS24 (ribosomal protein S24)
- RPS27 (ribosomal protein S27)
- RPS27A (ribosomal protein S27a)
- RPS28 (ribosomal protein S28)
- RPS29 (ribosomal protein S29)
- RPS3 (ribosomal protein S3)
- RPS3A (ribosomal protein S3A)
- RPS4X (ribosomal protein S4 X-linked)
- RPS6 (ribosomal protein S6)
- RPS7 (ribosomal protein S7)
- RPS8 (ribosomal protein S8)
- RPS9 (ribosomal protein S9)
- S100A10 (S100 calcium binding protein A10)
- S100A6 (S100 calcium binding protein A6)
- TFF3 (trefoil factor 3)
- TFPI (tissue factor pathway inhibitor)
- TIMP1 (TIMP metallopeptidase inhibitor 1)
- TIMP3 (TIMP metallopeptidase inhibitor 3)
- TMSB10 (thymosin beta 10)
- TMSB4X (thymosin beta 4 X-linked)
- TPT1 (tumor protein, translationally-controlled 1)
- TXNIP (thioredoxin interacting protein)
- VIM (vimentin)
